# benign hypertensive renal disease

Organism: Homo sapiens
Source: Alliance of Genome Resources disease annotations
Evidence codes: IEP expression pattern

Associated genes (1):
- MAP3K7 (mitogen-activated protein kinase kinase kinase 7): marker, IEP PMID:34584221

Identifier: DOID:11520
Synonyms: hypertensive renal disease, benign, without mention of renal failure
Parent terms: is a renal hypertension
